# QUININE

Organism: Homo sapiens
Source: DGIdb

Targets (13):
- ABCB1 (ATP binding cassette subfamily B member 1): PharmGKB
- AR (androgen receptor): DTC
- COP1 (COP1 E3 ubiquitin ligase): TTD
- CYP2D6 (cytochrome P450 family 2 subfamily D member 6 (gene/pseudogene)): FDA, PharmGKB
- CYP3A4 (cytochrome P450 family 3 subfamily A member 4): PharmGKB
- CYP3A7 (cytochrome P450 family 3 subfamily A member 7): NCI
- G6PD (glucose-6-phosphate dehydrogenase): FDA, PharmGKB
- IL2 (interleukin 2): NCI
- KCNB2 (potassium voltage-gated channel subfamily B member 2): blocker; GuideToPharmacology
- SLC29A4 (solute carrier family 29 member 4): inhibitor; GuideToPharmacology
- TAS2R14 (taste 2 receptor member 14): agonist; GuideToPharmacology
- TAS2R40 (taste 2 receptor member 40): agonist; GuideToPharmacology
- THRB (thyroid hormone receptor beta): DTC
